neuromuscular junction
Homo sapiens, Harmonizome dataset GO Cellular Component Annotations 2025

The junction between the axon of a motor neuron and a muscle fiber. In response to the arrival of action potentials, the presynaptic button releases molecules of neurotransmitters into the synaptic cleft. These diffuse across the cleft and transmit the signal to the postsynaptic membrane of the muscle fiber, leading to a change in post-synaptic potential. (Gene Ontology, GO_0031594)

Link: http://amigo.geneontology.org/amigo/term/GO:0031594
Set type: cellular component
Association: gene-cellular component associations from curated gene annotations
Measurement: association by literature curation

Genes (39):
- ANK3 (ankyrin 3)
- CAV3 (caveolin 3)
- CDK5 (cyclin dependent kinase 5)
- CDK5R1 (cyclin dependent kinase 5 regulatory subunit 1)
- CHRNA1 (cholinergic receptor nicotinic alpha 1 subunit)
- CHRNB1 (cholinergic receptor nicotinic beta 1 subunit)
- CHRND (cholinergic receptor nicotinic delta subunit)
- CHRNE (cholinergic receptor nicotinic epsilon subunit)
- CORIN (corin, serine peptidase)
- CXADR (CXADR cell adhesion molecule)
- DLG1 (discs large MAGUK scaffold protein 1)
- DNAJA3 (DnaJ heat shock protein family (Hsp40) member A3)
- F2R (coagulation factor II thrombin receptor)
- FCHSD1 (FCH and double SH3 domains 1)
- FCHSD2 (FCH and double SH3 domains 2)
- ITGB1 (integrin subunit beta 1)
- LLGL1 (LLGL scribble cell polarity complex component 1)
- MPP2 (MAGUK p55 scaffold protein 2)
- MPP3 (MAGUK p55 scaffold protein 3)
- MUSK (muscle associated receptor tyrosine kinase)
- NLGN1 (neuroligin 1)
- NRXN1 (neurexin 1)
- PDZRN3 (PDZ domain containing ring finger 3)
- RAPSN (receptor associated protein of the synapse)
- SERPINE2 (serpin family E member 2)
- SLC5A7 (solute carrier family 5 member 7)
- SLC8A3 (solute carrier family 8 member A3)
- SNTA1 (syntrophin alpha 1)
- SPOCK1 (SPARC (osteonectin), cwcv and kazal like domains proteoglycan 1)
- SYNC (syncoilin, intermediate filament protein)
- SYNGR1 (synaptogyrin 1)
- SYNGR2 (synaptogyrin 2)
- SYNGR3 (synaptogyrin 3)
- SYNGR4 (synaptogyrin 4)
- TBC1D24 (TBC1 domain family member 24)
- TRIP4 (thyroid hormone receptor interactor 4)
- UNC13A (unc-13 homolog A)
- UNC13B (unc-13 homolog B)
- UNC13C (unc-13 homolog C)
